Organism: Homo sapiens
Source: miEAA, GO Annotations indirect mature

microRNAs (16):
hsa-miR-122-5p, hsa-miR-5693, hsa-miR-143-5p, hsa-miR-335-5p, hsa-miR-3652, hsa-miR-4430, hsa-miR-215-3p, hsa-miR-6879-3p, hsa-miR-4284, hsa-miR-5698, hsa-miR-500b-3p, hsa-miR-24-3p, hsa-miR-3135b, hsa-miR-6499-3p, hsa-miR-504-3p, hsa-miR-6773-3p

microRNA set: non-replicative DNA transposition (GO:0098038)
